Maricaulis maris MCS10: curated Gene Ontology annotations
Source: UniProt-GOA
Evidence codes: ISS sequence or structural similarity

arylformamidase activity (molecular function, GO:0004061)
- kynB (Kynurenine formamidase): enables, ISS

L-tryptophan catabolic process (biological process, GO:0006569)
- kynB: involved in, ISS
